# CAL-78

Organism: Homo sapiens
Source: Enrichr library DepMap WG CRISPR Screens Broad CellLines 2019
Set type: genes whose CRISPR knockout reduces the fitness of a cancer cell line
Resource: https://depmap.org/

Genes (347):
AAAS, ABHD17A, ACD, ACOT12, ACTG1, ACTR3, ADNP, ALG12, ANKRD54, ANKS6, AP1G1, AP1S1, APC, APOBEC3D, ARID3A, ARMC5, ARPC2, ARPC5, ARSA, ASB6, ASF1B, ATMIN, ATP5MG, ATP6V0D1, ATXN10,
B3GNT4, BCDIN3D, BCL2L2, BECN1, BET1, BOLA2, BRAT1, BRD2, C16orf86, C19orf25, C22orf46P, C6orf15, CAB39, CACYBP, CARD10, CARM1, CASC3, CCDC107, CCNE2, CCP110, CDC42SE1, CDH5, CENPP, CENPS, CHLSN,
CHTF18, CHTOP, CIRSR, CIT, CKS1B, CLCC1, CNPY2, COA5, COX11, CRAMP1, CREBBP, CS, CSDC2, CSH2, CTAGE9, CTDNEP1, CTU1, CYP4F11, DAXX, DDI2, DDN, DDX19B, DENND4A, DGCR8, DHX38,
DIDO1, DMRTA2, DNAJA1, DNMT1, DPPA3, DPPA5, DROSHA, DSCC1, DUSP22, E2F3, EED, EEF1E1, EFR3B, EIF4ENIF1, ELMO2, ELOF1, ELP4, EMC6, ENSA, EP300, EPC1, EPC2, EPSTI1, ESCO2, FAAP100,
FAAP24, FAM219A, FANCA, FANCF, FANCG, FANCL, FANCM, FBXO42, FDX2, FIS1, FOXL2, FOXM1, FRG1, GCSH, GEMIN2, GGNBP2, GNPNAT1, GON4L, GPHRA, GPX2, GRAP2, GTF2I, GTF3C3, H1-4, H2AC7,
H2BC10, H2BC15, H2BC18, H2BC3, H3-3B, H3C1, H3C11, H3C2, H4C12, HCRTR1, HRAS, HSP90AB1, IER3, IMPA2, INO80B, INTS12, IPO5, ITGAV, ITGB5, JOSD1, KCNJ4, KCTD10, KIF18B, KIF22, KIF2C,
KMT5A, KPNA4, KPNA6, KRT17, LAMTOR1, LARP1, LCE1E, LCMT1, LCN8, LEMD2, LENG1, LIN52, LINC02875, LLPH, LMNA, LPAR2, LRWD1, LST1, LUC7L2, LYRM2, MAP2K7, MAPRE1, MARCHF5, MCAT, MCRS1,
MED27, MED31, MEMO1, METTL23, MEX3A, MGAT1, MICALL1, MIEN1, MIMS1, MINDY2, MMP25, MON2, MPP3, MRTFA, MSRB1, MT2A, MTRF1L, MXRA7, NAA30, NAGLU, NDUFB7, NDUFB9, NFATC2IP, NFE2L1, NGLY1,
NPIPA5, NPIPB5, NPIPB6, NSD1, NSFL1C, NUP37, NUP50, NUP58, OGFOD1, OPA1, OR10C1, OR1E2, OR3A3, OR4N2, ORC2, OSBP, OVCA2, PA2G4, PARN, PDS5A, PFDN4, PI4KB, PIGB, PLAA, PNISR,
POLE3, POLQ, POLR1G, PPIAL4D, PPP2R2A, PRAMEF5, PRCC, PRKAR1A, PRODH, PRODH2, PRP4K, PRPF39, PSMD9, PTMA, PXN, RBM23, RBM27, RBM33, RBM4, RBX1, REXO2, RFWD3, RIF1, RND1, RNF25,
RPL13A, RPL35A, RPUSD3, RRAD, SAMD4B, SAP130, SDF2L1, SDHAF1, SEPHS1, SET, SGO2, SGPP1, SH3BP1, SLC25A28, SLC26A8, SLC35G3, SLC35G6, SLC4A1AP, SLMAP, SLX1A, SLX9, SMAGP, SMARCA5, SMG8, SMUG1,
SNAP29, SOX10, SPDYE1, SPTSSA, ST13, ST20, STRA13, SUB1, SUCO, SUDS3, SYNCRIP, SYNGR1, TAF1A, TAF3, TAF4, TBP, TEF, TEFM, TEPSIN, TFAP4, TIPARP, TIPRL, TLK2, TM2D3, TM9SF3,
TMEM240, TMEM97, TNFRSF8, TPM2, TRAF2, TRIM49C, TRIOBP, TRMU, TRNP1, TSC22D2, TUBA3D, TUBD1, TVP23C, TYW1B, UBB, UBE2T, UBE2Z, UBE4B, UCHL5, USE1, USP1, USP14, USP17L5, USP6, UTP6,
UVRAG, VPS16, VPS39, VPS4A, WASHC3, WDCP, WDR48, WDR83, WWTR1, XPOT, YAP1, YPEL1, ZACN, ZBTB12, ZBTB7A, ZC3H10, ZC3H13, ZFR, ZNF335, ZNF688, ZNHIT1, ZZZ3
